Gene list: PMC7061741 F4
Species: Homo sapiens
Database: Enrichr library PFOCR Pathways 2023
Study: PMC7061741
Set type: genes read from a pathway figure of a published paper
Resource: https://pfocr.wikipathways.org/

Genes (9):
- LATS1 (large tumor suppressor kinase 1)
- TAFAZZIN (tafazzin, phospholipid-lysophospholipid transacylase)
- MAK (male germ cell associated kinase)
- AREG (amphiregulin)
- LATS2 (large tumor suppressor kinase 2)
- TGFA (transforming growth factor alpha)
- PTPN14 (protein tyrosine phosphatase non-receptor type 14)
- IK (IK cytokine)
- EGFR (epidermal growth factor receptor)
